Compound: indinavir
Species: Homo sapiens
Database: DrugCentral

Targets (5):
- CYP3A4 (cytochrome P450 family 3 subfamily A member 4): pIC50 6.398; enzyme
- TBXAS1 (thromboxane A synthase 1): pIC50 5.733; enzyme
- SLC47A1 (solute carrier family 47 member 1): pIC50 5.77; transporter
- TACR2 (tachykinin receptor 2): pKi 5.77; gpcr
- SLC47A2 (solute carrier family 47 member 2): pIC50 5.11; transporter
